Transcription factor: NKX3-2 (NK3 homeobox 2)
Species: Homo sapiens
Database: ChEA3 tissue library, fibroblast
Content: genes co-expressed with the factor in samples of this tissue

Co-expressed genes (300):
NT5C1A, SLC8A2, IGHV3-22, BHLHE22, HTRA3, SLC22A3, ADAMTS9, SV2B, CRISPLD1, ALOX15, PCDH7, SYNDIG1, PDPN, PTGER3, CCN3, NRCAM, CILP, HLA-DRB5, ART5, PRIMA1, AFAP1L2, TFAP2B, MMP11, RTN4RL2, NCAN,
TSKU, EGR3, OR7E47P, NAT8B, SPOCK2, WNT11, SLC9A2, DLL1, NKX2-3, TMEM176A, IRAK3, IRF8, UNC5C, MXRA5Y, TCEAL5, RGL1, JPH4, APCDD1, CES1, FNDC1, HBBP1, AC233755.1, C4B_2, TSPAN7, CYP4X1,
LGMN, SELP, LDLRAD4, TAS2R2, CHST2, C11orf96, PCBP2P3, PCSK6, MMP7, TSPAN11, TMEM176B, IGKV2-30, ATF3, NKD2, AC092013.1, EGFL6, PLPPR5, LEF1, ZNF853, TNN, CLSTN3, TAMALIN, COL6A5, GBX2, IGKV2-24,
CD8B2, HOXC12, RNF144A, HIC1, TSC22D3, BMP8B, WFDC1, TLE3, ANKRD63, CLIC6, LBX1, TSPAN18, COL10A1, LIFR, SCT, CRACD, NPY4R2, REPS2, DCHS1, FCAMR, ADAMDEC1, ACKR3, CCL19, PTGDS, NAT8,
ALKAL1, LONRF3, SPIC, NGEF, THEM7P, OLFML2B, ABTB1, RSPO1, ITGA8, DUSP15, COL3A1, HSPA7, SNCA, KLHL24, CHST15, PER1, NSG1, KRTAP17-1, NPY, SEPTIN8, MEGF10, IGHV5-51, ADORA1, HMX1, CLEC4F,
ANO1, P3H2, LGI2, SOBP, C1QTNF6, STUM, IGHV1-46, SCIN, CNTN4, PTGFRN, IGHD, SLC12A7, FMO2, HEY1, RP11-338C15.2, CYCSP41, PARM1, CTSH, F13A1, IGLV3-10, TMEM74, GALNT18, KIAA1217, EGR4, ZNF768,
PKNOX2, CXCL14, OR5BE1P, LCN1, DMRT2, VLDLR, MAFB, OR2I1, ZNF703, GEM, TRAJ9, NRTN, PPBPP1, SHISA3, GPR153, POU3F3, RARRES1, CCKAR, PDZRN4, LRP5, CDH23, ANTXR1, KIAA1755, POU4F1, PCDH19,
CYP26B1, TGFB3, SAPCD2P1, BARHL2, SLC5A7, MCAM, GH1, PDX1, CDX2, RPS2, HOXD13, TNFSF11, ZIC5, TRAJ20, ZFHX3, RHOXF1P3, TRBV11-1, EFCC1, HLA-DQB3, KCTD12, SMIM45, SGO1P1, SULF2, C4A, IGHV4-34,
PPFIA2, EBF4, JUN, CH17-224D4.1, BARX1, RP11-43P8.2, AOC3, GSG1L, CYGB, C2, STAT3, IGLV1-44, CLSTN2, NKX2-5, UBD, FCER1G, GBX1, DMRT3, E2F6P4, ROR2, CXXC4, NKX2-4, RBP5, PPP1R12B, EN2,
SALL4P5, TGM2, GUCY1A1, IL4R, PRDM13, IGLVIVOR22-1, GPX3, SYNM, CTD-2396E7.7, PITPNM2, SERPINF1, AL589743.1, CPXM1, RP5-866L20.2, GAS7, OLFML1, XIRP1, SHISA8, CEBPD, RP11-19N8.3, IGHJ3, NFATC2, CSRNP1, RADX, RAI2,
MMP13, CCN4, GOLM1, CD207, ESX1, CH17-224D4.2, HOXB9, H1-10, EGR2, HEYL, COCH, PITX1, EPB41L2, AADACL2, COL6A6, RP1-57E3.1, FMOD, GGT5, IQSEC1, WWTR1, NRGN, JUNB, PDE2A, SFRP4, HS6ST2,
SPARCL1, PPP2R2B, SLC24A3, GPRC5B, TRAJ17, CXCL13, ITGA1, AMOT, DTX1, ASB10, C1QTNF5, HSPA6, KRT40, TRAJ35, FOXP4, RPL23AP54, GSC, RNF40, IGKV1-12, IGHV3-15, H1-0, OR10G3, SDK1, FOXC1, ZAR1
